# PPARD (peroxisome proliferator activated receptor delta)

Organism: Homo sapiens
Source: ChEA3, ARCHS4 co-expression library
Content: the 300 genes whose expression follows the factor's most closely across public RNA-seq samples

Co-expressed genes (300):
PLEKHM2 MINK1 NIBAN2 SIRPA SBNO2 RAPGEF1 MYO9B GRINA CIC MMP14 SLC16A3 CHMP4B TFE3 PNPLA6 RAB5C CEBPB MGAT1 DNM2 PLXNB2 TMEM259 LASP1 LAMP1 METRNL SDF4 GAA
FBRS NCOR2 MAN2B1 PIP5K1C PPP1R12C GRN TICAM1 LRP10 GAK INF2 MAP7D1 ABR PLAUR TNIP1 SH3GL1 OGFR FOSL2 CTSZ REXO1 C1QC NUCB1 BCL9L DOT1L ZMIZ2 SCAF1
CEP170B SRC ARHGDIA ANXA11 CD68 ZNF865 CD81 MVP TCIRG1 AP1B1 MED15 ATN1 ZSWIM8 ZYX FCGRT PPP1R9B PTPN23 TESK1 ATP6V0C DVL1 TOR4A BCL3 EHBP1L1 FURIN ZBTB7B
SPHK1 NFKB2 FAM20C ANAPC2 CTSB ERF CSF1R ABCD1 PRKACA MAFK RAB35 IL4R ARHGEF2 TMEM63B SKI LIMK1 MYH9 TPCN1 SLC15A3 ARAP1 GNB2 CLPTM1 DNAJC5 C1QA CLCN7
TMBIM1 PSAP CAMTA2 GIPC1 STAT6 AKT1S1 PLEKHO2 TBC1D9B MAPKAPK2 PFKFB3 SNX9 SLC9A1 ARHGEF11 OLR1 CXCL16 PXN KLF16 ENG CRTC2 ZDHHC8 AMPD3 CAPNS1 PHC2 MAP3K11 PGAP6
MEF2D SBF1 NACC1 TOM1 CDC42EP1 TNFRSF1B INPPL1 GNAI2 TYROBP PPP1R18 ZFAND3 PLBD2 CTSD PI4K2A NDST1 SLC39A13 PITPNM1 CSNK1D MICALL1 TYMP ARFGAP1 EHD1 ATXN7L3 TBC1D2 LILRB4
TTYH3 FLII GSK3A SYMPK PCNX3 TGFB1 SERINC2 LMF2 SELENON LENG8 TMEM184B CHPF2 ZDHHC5 BAG6 PIM3 VPS37C SUPT6H RHBDF2 SNX33 MAP2K2 FMNL3 TAOK2 WDTC1 CD14 MGAT4B
LGALS9 CNOT12 CAPG MLLT6 EMILIN2 UPF1 IFNGR2 SH3BP5L RPS6KA4 RRBP1 EFHD2 SH3BP1 PLEC SPSB1 ZC3H7B CAPN15 ELF4 SORBS3 SLC43A2 ACTN4 ITGAX WDR1 QSOX1 MAPK8IP3 TRIP10
CYFIP1 PRRC2A TNFRSF1A SLAMF8 XAB2 MARK2 TLN1 CDC42BPB TLR2 TIMP2 PACS1 PRKCSH PRR12 DNAJB2 KIF1C BTBD2 CENPB CD276 PTPN1 PPP6R1 PHRF1 P4HB NECTIN2 KIAA0930 INTS1
EML3 MYO1C DVL3 KMT2B DAPK3 IFI30 ACTN1 ISY1-RAB43 VASP TYK2 RAB11FIP5 MGRN1 TRIM8 DENND4B TNS3 TNRC18 ICAM1 PXDC1 CAPN1 TNFRSF14 ZNF385A SZRD1 STK40 TNK2 GRAMD1A
UNC93B1 ZC3H12A MLLT1 DAB2IP ARHGEF10L RXRA ANKRD52 SLCO2B1 FCER1G RIN3 AKT1 MROH1 WDR81 PLEKHM1 SRCAP SCYL1 GNA11 PLXND1 PKN1 MAP2K3 TLE5 SEPTIN9 LRP1 MED25 RELB
PML RPL15 C1QB C5AR1 EPN1 YKT6 NFIC ITGB2 PFKL AP5B1 GAS6 CSNK1G2 SLC11A1 LHFPL2 CANT1 IL1RN ATXN2L TPD52L2 S100A11 CD151 SNRNP70 ATP13A1 NFE2L1 RNH1 RAB1B
